Organism: Homo sapiens
Source: CellMarker 2.0
Tissue: Embryonic stem cell
Condition: normal

Marker genes (1):
- Prominin-1: experiment (PMID 15917475)

Cell type: Progenitor cell, Embryonic stem cell
Papers: Somatic stem cell marker prominin-1/CD133 is expressed in embryonic stem cell-derived progenitors. Stem cells (Dayton, Ohio) 2005 (PMID 15917475)
